Organism: Mus musculus
Source: Enrichr library ChEA 2022
Set type: target genes near binding peaks of a transcription factor in ChIP experiments
Resource: https://maayanlab.cloud/chea3/

Genes (1243):
Gcm2 Hyal1 Smc3 Tspan5 Cgrrf1 Smtn Slmap Nags Eif2b5 Asb13 Sf3b1 Ddx19a Frs2 Lrrc8a Atp6v0a1 Ctsf Rbm4 Eomes Helb Herc2 Ascc1 Cnot6l Abhd14b Mrpl23 Btbd9
Igsf8 Cntnap4 Zfp91 Sema6a Ddah1 Mbd4 Cltc Nuak2 Hsd17b2 Aste1 Matr3 Slc16a11 Mlana Dnaaf19 Arhgap17 Klhl21 Nedd4 Wdr45 Rnaseh2b Usp27x Mbnl2 Cradd Sf3b3 Tmem41b Cd164
Ptprt Btbd7 Alad Mgat1 Tmed1 Guca2a Afg2a Sltm Tsg101 Pla2g12b Cnot4 Hus1 Sparc Cnot10 Pik3c2a Msrb3 Acadm Rab18 Trip10 Tdrd1 Zfand1 Aebp2 Bmpr1a Notch1 Cma1
Pold3 Capn2 Mcm4 Timm23 Cdc42ep3 Mtch2 Cacna1c Spint2 Csnk1a1 Sh3bp4 Cab39l Cct4 Cyfip1 Ulk2 Madd Tspan9 Pax1 Xrcc4 Rps6ka2 Fnbp1 Eng Wdr4 Peli3 Uck2 Klf7
Ublcp1 Chchd1 Zpbp2 Smarca5 Slc23a2 Rcc1 Hand1 Arfgap1 Plcd1 Dcun1d1 Elmod1 Ms4a2 Epha4 Lrp8 Spsb2 Nrbp2 Phactr3 Pcdh1 Chic2 Pcyox1l Abhd6 Cysltr1 Cited2 Tmem43 Prcp
Gabrg2 Rpl15 Ccr1 Sc5d Canx Chrm5 Rbms1 Rif1 Ppp2ca Rpsa Calcoco1 Ccdc122 Snrpa Fkbp14 Krt19 Eif2s2 Tm4sf20 Atp6v1e1 Srf Prss23 Hes7 Copa Wif1 Anapc13 Aqp4
Atp2b4 Gpr180 Slc30a6 Necap1 Bmp1 Gprc5b Nrf1 Suclg1 Pcgf5 Krabd3 Nr6a1 Sp4 Hsp90aa1 Mrpl45 Ank3 Trpm1 Odc1 Aatk Arpc5l Supt16 Mat2a Clic4 Tph1 Prlr Dhx9
Srebf2 Rfx3 Dok2 Gprc5d Nup155 Txnip Phc1 Gtf2a1 Ampd1 Vezf1 Prpf3 Fxyd1 Tfip11 Rpp40 Ccl20 Kpna1 Dnajc3 Clcn2 Txnl1 Man1a2 Ppp1r14a Psap Arhgap28 Eed Slc38a4
Slc25a20 Crtc3 Hoxb9 Rab31 Shc1 Stt3b Pnma1 Ramp3 Tpd52 Foxh1 Fbxo46 Fbxo16 L2hgdh Rab30 Dusp11 Erh Plp2 Cd55 Dusp6 Snrpd2 Pik3cb Nr2f1 Nup153 Plcg2 Tmem165
Cdkn1b Chst1 Dusp14 Msra Amacr Sox13 Lrrc58 Fdxr Tmem40 Nek2 B4galt5 Lactb2 Cdca7 Kcnk5 Psmb7 Atrx Klk15 Mycn Mrps15 Zmiz2 Samd8 Glis3 Efs Ddc Ccnd1
Lnx2 Ndfip2 Irf8 Krt9 Nr5a1 Cog3 Pnkd Ktn1 Psmd7 Casp8ap2 Stambp Usp53 Hspbap1 Map3k14 TPTE2 Lbr Tiparp Gng8 Spry2 Scara5 Ranbp9 Tacc2 Irf1 Cldn6 Man2b1
Gnl3 Slc7a1 Slc7a2 Cnr2 Rpl14 Gata1 Dppa2 Ssbp3 Id1 Smc5 Smc4 Col18a1 Rab21 Tert Wwc1 Bcl2l1 Cbx4 Trim7 Gtpbp6 Api5 Tuft1 Alox15 Jagn1 Pgrmc1 Sfxn3 Acot1
Metap1 Arf1 Anp32e Maea Dab2 Calu Smap1 Pcsk1n Abcg2 Slc45a3 Wipi1 Tmem37 Prnp Gcnt2 Parp1 Foxl2 Crebl2 Cops5 Taldo1 Fbxo22 Mapkbp1 Csde1 Pou6f1 Ngef Htra2
Supt5 Rgs7bp Psmc1 Spata1 Brd1 Slc26a2 Mynn Ncoa2 Rffl Cyp2s1 Vps37c Klhdc8a Zfyve19 Eno1 Dlgap2 Smarcal1 Nr4a1 Ywhag Hsd3b1 Psme3 Bmp8b Tnfaip3 Cald1 Stard13 Nfat5
Hsp90b1 Rnf41 Pcmtd1 Ptpn3 Igf2r Lrig3 Zranb1 Dapk1 Hoxd9 Smad5 Cdc42se2 Gja5 St8sia1 Nat10 Nfatc1 Bag1 Rai14 Mapk6 Cxadr Nup50 Shmt1 Actr2 Usp12 Tardbp Pura
Ehbp1 Sbds Slc22a5 Slc12a4 Dtnbp1 Commd3 Spred2 Scarb2 Vdr Ccm2 Crh Hoxa3 Gpx7 Tmbim4 Pgs1 Tspan14 B3galnt2 Tmem101 Tk2 Abcb6 Alg14 Sf3b5 Slc1a3 Arl4c Klf5
Smad3 Man1c1 Irak2 Arl13b Ppef2 Cs Usp10 Mtmr2 Txndc12 Idh3a Tead4 Snx24 Nedd4l Ran Id4 Tanc1 Specc1 Ogt Rhobtb2 Dnajb12 Smndc1 Gorasp2 Brd2 Myo1d Jtb
Cdkl4 Kpna4 Pttg1 Tagln2 Eif2ak3 Prrg4 Ivns1abp Nppb Rab17 Wsb2 Cdh1 Usp49 Otud7b Slc30a4 Rhoa Bcar3 Sftpd Bcas3 Acyp1 Npr1 Ewsr1 Taar9 Npm2 Wee1 Keap1
Stox2 Adamts5 Stk3 Trpc4ap Zfyve1 Grhl2 Rpl39 Plekhg3 Rps27 Nkx6-2 Pkig Ilk Gabarap Ints10 Gipc2 Rhof Ctsb Ccdc25 Dnase1l3 Bloc1s1 Kbtbd7 Fgfr4 Gtpbp3 Armc5 Upk3b
St7l Ablim1 Kif21a Lrrfip2 Kctd7 Tmem161b Efnb2 Igf2bp3 Enpp7 Ptpn21 Tmem102 Rps12 Rap2a Slc26a11 Abcf3 Cbx2 Pawr Gramd1a Cdc6 Ccdc12 Map2k6 Blnk Cldn7 Sulf2 Il17rd
Eef1e1 Gosr2 Sec14l1 Zbtb37 Osbpl3 Lasp1 Tmpo Ckap4 Gtf2e2 Ppl Tsc22d1 Edn1 Hif3a Snx10 Mpdu1 Cln5 Gpd2 Rtn2 Mov10 Cldn3 Csrp1 Gnl3l Gak Src Asphd2
Cdc50b Zfp36l1 Lrrfip1 Mbtps1 Lrrc8d Sorl1 Atf2 Arhgap12 Eif2a Dpp8 Bbc3 Nf1 Prdx3 Sh3bp5l Tmem80 Epha2 Mical3 Pias3 Hadhb Ccdc91 Bet1 Lgals8 Eif4ebp1 Yif1a Sdc4
Acy3 Elf1 Dut Nfasc Jmjd4 Ppp3r2 Ndel1 Ier2 Slc25a12 Chmp4b Cstf3 Pfkfb2 Skil Fgfr2 Psma1 Ldb1 Slc35a3 Gata3 Cd6 Pex5 Dixdc1 Minpp1 Atp1a1 Mcl1 Actr1a
Efna4 Slc38a1 Kndc1 Snrpg Ppp1r10 Cndp1 Cd63 Zfand5 Tgfbr3 Clk4 Slc2a3 Ctdp1 Tbpl1 Bbs4 Trim11 Smug1 Polr3k Afmid Sec23a Jakmip1 Rbm39 Pgam5 Gadd45gip1 Lrrc1 Gpx1
Slc25a11 Atg5 Pcsk9 Enc1 Fads6 Styk1 Pim1 Htr1a Fxyd6 Mlxipl Dstn Dhx35 Rbm41 Plekha2 Nhsl1 Rnf167 Txnrd1 Bmp4 Bspry Pink1 Paics Iqgap1 Rasl11a Ky Pdlim2
Fndc5 Rnpepl1 Mgat4a Ppp1cb Marcks B4galt1 Il17f S100a10 Mdm2 Gstcd Kctd3 Ttc5 Mpz Plaur Npas2 Slpi Slc14a2 Rybp Prmt2 Zic5 Spats2 Polh Tmed10 Ccdc117 Abhd4
Hbegf Tcf20 Fkbp4 Rad9b Plcd3 Ubc Rims2 Lig3 Vcl Pigw Cmtm8 Dact2 Dlc1 Wwc2 Golga7 Zdhhc17 Gjb3 Adora1 Slc3a2 Actg1 Dclre1b Nlgn2 Dus3l Anln Cnnm4
Ercc1 Reep3 Ednrb Sytl2 Slc25a23 Arhgdia Arg1 Cd248 Col16a1 Ndufc2 Map2k3 Ext1 Arhgef3 Plod1 Nol6 Mrpl14 Dmrta2 Dcakd Orm1 Tnip1 Snrk Snx3 Elmo2 Cyb5r3 Il13
Fem1b Ntn4 Hells Ppp1r11 Zfp90 Cnn3 Nfil3 Med8 Ncdn P2rx7 Psmd12 Lpp Arl6ip1 Mylip Tmem126a Bnipl Hunk Ppm1g Bcas2 Dhrs1 Lsm2 Gapvd1 Sv2b Liph Triobp
Vezt Tead1 Ccdc97 Myoz1 Zic2 Rmnd5b Spred1 Folr1 Gnas Anp32b Irx6 Ctnnal1 Cdca3 Secisbp2 Sh3pxd2b Tacstd2 Anxa2 Bcl10 Clcn7 Cox7a2 Cd52 Nfx1 Mrpl48 Rnase4 Nudt2
Nrsn1 Ints4 Srrm1 Entpd3 Ctbp2 Casc3 Sdf2 Herpud2 Aven Gnpnat1 Nab2 Arid5b Zscan22 P2rx4 Il25 Unc5b Ly6e Rplp1 Mtif2 Hic2 Tnfaip1 Hspb1 Tmcc2 Vav1 Pkn2
Syt3 Ankrd50 Aph1b Slc2a1 Rnd1 Perp Ddx59 Usp28 Prok2 Ccdc126 Notch2 Stk4 Ylpm1 Pard6b Arcn1 Sesn2 Ggta1 Mafk Pcbp1 Msh2 Arsi Mettl8 Cenpq Nt5c1b Edn2
Ywhaz Krt31 Tnnt2 Fabp5 Rnpep Fyn Acad9 Zdhhc20 Usp22 Ets2 Rgs8 Fdps Vps37b Ncoa5 Rcl1 Tatdn2 Cpn1 Aff4 Lig4 Mras Tbl1xr1 Scmh1 Slc25a39 Sumo3 Pccb
Exosc2 Polg Rac1 Rbm14 Rab36 Anapc5 Brd4 Gnb2 Tpt1 Eya3 Tmcc3 Tmem115 Mtmr12 Vangl1 Lhx3 Ect2 Rreb1 Ttll12 Mid1 Hipk1 Myo1b Nuak1 Akap8 Pex1 Arhgef18
Vdac3 Kif1b Fmr1 Wsb1 G3bp2 Arih1 Ctr9 Apba3 Ndufa9 Eif2d Tbce Csn3 Yif1b Grpel1 Rpl31 Trabd Cdk2ap1 Pdcd6 Kremen2 Tm9sf1 Zc3h14 Podxl Uts2r Bcar1 Gabarapl2
Lyn Zfp42 Mfge8 Mkrn1 Nub1 Abcb8 Klhl2 Fkrp Tmem123 Hps3 Egr2 Pkd2l2 Pum2 Pax6 Chkb Sgpl1 Kptn Eef2 Ormdl3 Rtkn Ghrh Cacybp Rbm12 Ywhab Grhl3
Hspa4 Ddit4 Hp1bp3 Prnd Sox21 Cks2 Tnpo1 Klf6 Lmbrd1 Tmem65 F11r Ahsa1 Xbp1 Jmy Nap1l1 Tacc1 Smarcc1 Pnpla7 B4galnt2 Exph5 B3gnt7 Ttf1 Abcb9 Hk2 Rad17
Dusp12 Ephb1 Cpne3 Adam19 Rnf103 Leprot Iars2 Picalm Dusp7 Tas1r1 Tmed5 Cables1 Snapc3 Slc40a1 Slc7a7 Dspp Rabepk Ppard Ankrd37 Ptprg Polr2k Echs1 Atg12 Surf1 Tes
Kctd10 Nfe2l2 Zfp36 Marveld3 Insig2 Slc16a1 Spop Eif2ak4 Dgka Fstl3 Leo1 Ciz1 Nipbl Ing5 Katnal1 Apbb2 Pacs1 Tmem59 Fbxl3 Slc29a3 Gadd45g Fbxo15 Acp2 Map1lc3b Fcho2
Slc19a2 Cttnbp2nl Rb1 Plcxd1 Fbxl15 Rtn4ip1 Fhl2 Hs6st3 C1qtnf6 Tmem145 Phf12 Rad18 Ube2m Rps6 Kcnj2 Igsf9 Kcnj4 Clk2 Rrm2 Coro6 Aplp2 Rusc2 Nxf1 Ptges3 Krtcap2
Sppl3 Nr2f2 Tbx20 Ppp1r9a Atf4 Inpp1 Trpm4 Rftn1 Gclc Aloxe3 Cdk2ap2 Rnf24 DUSP13 Hrh1 Dmtn Smad6 Xpo1 Gtpbp8 Nlgn1 Zfpm1 Arnt Acp5 Lhx8 Cd96 Tpd52l2
Syce2 Plekhg5 Hmbs Hdac10 Etv4 Zmiz1 Rasef Hbs1l Ptch1 Psmb2 Grpel2 Tjp2 Ccdc28a Stard10 Wtap Ppil3 Mthfsd Meis1 Gtf2f2 Zcchc7 Smad7 Ap1s1 Pcolce Fdft1 Rpl37
Psmb6 Bag2 Dync1li1 Ing1 Grik4 Atp8b1 Hdgf Sod1 Rad21 Zic3 Ldlr Grb2 Rfng Plekhm1 Fth1 Mrpl33 Gstt2 L3mbtl2 Cdkl3 Mfn2 Adm Stk38 Rgs3 Abcc4 Lztfl1
Mdm4 Gnal Gng7 Sall3 Agrp Morc4 Itgav Ddhd1 Pwp1 Supv3l1 Wtip Slc22a17 Ovca2 Map4k4 Nol11 Etf1 Wnt7a Ccl24 Pou3f1 Lamc1 Plk2 Zfp28 Aftph Adam15 Smad4
Ppp1r9b Sertad2 Ankrd53 Nefl Smurf1 Nrarp Clta Dlst Cxcr3 Arl15 Slc28a3 Spag9 Dab2ip Mgat5 Mllt6 Rap1a Mgrn1 Mllt3 Ate1 Cops7a Rpl32 Rassf1 Rel Limk2 Slc10a6
Sugt1 Ubr2 Slc44a3 Alkbh2 Esm1 Pabpn1 Notch3 Jarid2 Tle3 Serpinb2 Hes1 Stc2 Vcp Tmem17 Rora Nsmaf Bet1l Smg7 Pfn2 Tbxa2r Nherf2 Tbc1d13 Akap7 Lgals3 Cdc42bpb
Rgl1 Rnf128 Id2 Trib2 Msi2 Fbxl14 Sh2b1 Tm9sf2 Fgfbp1 Slc25a28 Litaf Mdfic Elk3 Vamp2 Zc3h8 Fmnl1 Snai3 Galns Sh3rf2 Ctnna1 Gabarapl1 Abhd2 B3gnt2 Ccdc77 Kctd9
Klf9 Spock3 Slc29a2 Rabep2 Psmb3 Hspa8 Grm8 Uaca Abr Elf5 Ptp4a1 Nans Dock4 Kif11 Usp47 Galnt7 Myc Gypa Cetn1 Mrps6 Nsfl1c Exoc5 Mbd3l1 Prpf4 Tpp2
Ddb1 Ints6 Etaa1 Snx9 Sfmbt2 Ssb Slc39a4 Camk2d Tnc Tfdp1 Dusp18 Csf1r Ttc14 Alkbh6 Otud5 Aifm2 Asb8 Zwint Ephb3 Abcf2 Coro1c Ednra Eif4enif1 Map3k1 Phf7
Smurf2 Rgs16 Mkln1 Plekhb1 Rnf149 Mmp9 Slc25a42 Prkab1 Sema4g Max Capn7 Ptpn13 Runx1 Arhgap18 Mbp Pld5 Stat3

Gene list: EOMES 20176728 ChIP-ChIP TSCs Mouse
Study: PMID:20176728
